Organism: Caenorhabditis elegans
Source: WormBase phenotype annotations

Genes whose perturbation gives this phenotype (5):
- R06C1.15: (allele) WBPaper00039986
- unc-64 (Syntaxin-1A homolog): (allele) WB:WBVar00143056
- unc-84 (Nuclear migration and anchoring protein unc-84): (allele) WBPaper00039986
- unc-85 (putative histone chaperone asf-1): (allele) WBPaper00031891
- wve-1 (WH2 domain-containing protein;Wiskott-Aldrich syndrome protein family member): (allele) WBPaper00039986

Phenotype: VNC nuclear positioning variant
Variations in spacing or location were observed between adjacent ventral cord nuclei or between ventral cord nuclei and another nucleus used as a reference point. In C. elegans, these nuclei are distributed equally and predictably, such that they can be unambiguously distinguished by their position.
Identifier: WBPhenotype:0000512
Parent terms: is a nuclear positioning variant
